Organism: Homo sapiens
Source: Enrichr library DisGeNET
Set type: genes associated with a disease
Resource: https://www.disgenet.org

Genes (1111):
PSMD4, ABCD1, CD80, MIR29B2, IFNLR1, IL1R1, KLRC2, WDTC1, ACHE, PXK, SEC14L2, KCNA3, CD247, FOS, HLA-DQA1, POLB, TCF19, MTOR, H2AX, PCNX3, F5, RFX1, HDAC9, BTN2A1, EBI3,
MIR224, NOS2, OCA2, HCG21, PTPA, MAP2K1, BTK, TPO, SNRNP70, AP5Z1, PAK3, SMN2, APOE, HNRNPDL, COTL1, SPRED2, IL24, ATM, TPP2, HAVCR1, ILRUN, PDCD1, CRB1, KIR3DL2, MIR21,
TLR7, DEFA1A3, TP63, NCF2, HLA-C, TRIM69, TNFSF11, PRPS2, CCR5, TRIM31-AS1, MICB, ZPBP2, AKT1, RASSF5, CDKN2A, FCGR2C, CD36, ZAP70, TNFRSF11B, UBE2L3, SDS, PSMA5, ASS1, KIR2DL5A, IFNA13,
TNFRSF4, PIGF, TNFSF12, SEMA6A, TLR4, IL17F, FASLG, NFKBIA, HAVCR2, IL1RN, GABRP, MSH5-SAPCD1, MX1, HSP90AA1, IL21, FCGR3B, IGKV3-20, FOXC1, SERPINB3, SYK, CFHR5, MIR142, LBH, COG6, WIPF1,
HSPE1, CAMK1D, PEPD, TYROBP, TRIM31, ICOSLG, CALR, MBD4, ADCY7, MT2A, C4B_2, DGUOK-AS1, SRRM2, SFTPD, SELL, TNFSF10, EIF4G1, PDE7A, SLC2A6, LINC00243, ENAH, BCKDHB, WNK1, TGFB2, LEPR,
LAMA1, CCR2, HLA-DMB, CR2, DNMT3A, USP17L30, LURAP1L, MICA, PRKAR2B, HDAC1, USP17L2, CFHR3, RPSA, GGTLC5P, SCARB1, TRIM21, CD4, MIR125A, IL22, RPS19, TIRAP, LUM, VEGFA, ERAL1, SMC1A,
CFB, FAM167A-AS1, SUOX, FNBP1, TREX1, SCD5, CD48, BMPR2, BLTP3A, ZEB1, BLNK, SLC1A7, LAMC2, CDR1, TMPRSS11D, FCRL3, CD19, THRIL, JAZF1, PEDS1-UBE2V1, HTR1A, ABCC3, DHX16, MIR302D, CD70,
INS-IGF2, RBM23, SLC15A4, MTHFR, SDC1, C3, KNG1, CXCL10, LGALS8, ITGA2, CD58, HT, ARID3A, TNFRSF6B, NOD2, ATXN1, MIR146A, SNRPC, OR12D3, P2RX7, CCL2, CD1D, IKZF2, ZSCAN31, SLC12A9,
EIF4EBP1, CLEC4C, BSG, MT1G, CD46, ANP32B, USP17L26, CRYGC, DLAT, ANXA6, RBMS3, CYP2D6, NOTCH1, SPATA2, THY1, DCAF1, USP17L25, REL, CD38, BTG3, FOSB, TNFSF13B, KCNH8, SNORA73A, FN1,
ACE, CAVIN2, PYCARD, EGFL7, RXRA, C1QC, TRBV20OR9-2, CYP2B6, DNMT1, IL17C, GAS6, CD53, GEM, CD14, RPAIN, EPHB2, CAMK4, GSTP1, ATXN2, IL20, SOD1, HCFC1, PDHX, TNFSF4, LINC00305,
ARID5B, TRIM63, RREB1, CXCR5, YWHAQ, LCN2, FOXO1, HIVEP3, TLR5, ABCC1, ATN1, IL1A, MRTFA, BCR, MT-ATP6, FCGR1A, TNFRSF12A, RBMX, TMEM187, LGALS1, SERPINB2, RTKN2, IL17D, AFF1, BCL2,
CLEC7A, MIR20A, S1PR1, GIMAP5, IGKV@, IL21R, ERV3-1, SH2B3, PTGS2, GCHFR, IRF2, IL10RB, SAMD9L, TNFRSF1A, CLDN10, CD83, CXCR2, C1S, ABCF1, HSPA1A, GCK, NBN, NADSYN1, MIR148A, USP17L29,
PSORS1C1, TREM1, VWF, RAG1, CD27, PDCD1LG2, TBX21, SKIC2, IFNG, DDO, SIRT1, RALBP1, LOC102723996, EGR3, MIR181A2, SIGLEC1, TPMT, NOS1, CDCA5, POU4F2, DOCK8, ACSL4, CIITA, HCP5, MERTK,
MMP9, MIR126, RIPK1, LRRC18, UBASH3B, CD79B, MIR483, DAG1, CCR4, PLA2R1, TBK1, TAP1, HSPA4, ACSL5, C8A, PNO1, GGTLC4P, PNP, CDK6, ZNF423, UPK3B, ICAM5, HCG9, ICA1, MRC1,
MSC, IRAK4, RAD51B, MAK16, KLK3, ITGAL, LCE3B, RBFOX3, CENPU, SLEB3, PHRF1, ELK1, SERPING1, GGT1, USP17L28, STING1, PPARG, MYO9B, TNFSF12-TNFSF13, CFHR1, AR, SPI1, BACH2, OGG1, BGN,
ABCC6, APC, IER3, LRMDA, CD86, ARMC3, IGFBP3, RET, GATA3, KLF13, F3, HLA-DQB1, KIR3DL1, SLC22A4, PHGDH, IL7R, HSP90B1, APOH, FH, CAMP, STMN1, HLA-DRA, MIR410, CD28, AMELX,
FLT1, CASP8, HRES1, OASL, IGF2-AS, MFGE8, SCAMP5, GSTT1, CLEC16A, DEFA1B, GGCT, SLC44A4, GADD45A, ELOF1, FLII, RSU1, DHX9, NFIL3, RUNX1, FAM167A, PSME3, SPP1, DKK3, PRODH, NFATC2,
TRIM68, NLRC4, LCE3C, PRRC2A, JUNB, HAL, ACR, CAST, CCR9, ANXA5, GPANK1, IKZF3, HMGN1, APOL1, MAP4K3, TNFRSF18, RIGI, CSF1, MNAT1, ZNF436, CD72, SRSF1, C6, MTMR3, TNFRSF17,
TSLIG3B, LILRB4, CHST12, EIF2AK2, CCR1, IFI44, SLC2A3P1, IFIH1, TERT, LINC01193, EIF4EBP2, IFIT3, GGTLC3, ERVK-15, IL12RB2, TIPE2, SLEH1, TLR3, HCLS1, CAT, CASP1, CXCR3, PTK2, IFNA1, CDKN2C,
CLU, HSP90AB1, CTLA4, F2, TRAF2, TRAF1, HMGB1, MBL3P, ITPR3, SIGLEC6, KRT20, NLRP2, MIR29B1, MDGA2, DKK1, ACP1, MAVS, RASGRP1, SSRP1, FCER1G, POU2AF1, SLC2A14, RASA1, HLA-DQB2, ATF6B,
PGK1, SNRPA, FEN1, ANXA1, CREM, JUN, C4A, MIR22, IFNB1, TYR, S100A9, HLA-L, CDKN3, HCG18, LOC102724197, SOCS3, WDFY4, GBP2, NELFE, PLAAT4, FCRL6, PRTN3, ERBB2, SLCO6A1, IFI44L,
MIR1279, ESR1, SH2D1A, SHOC2, IL17B, PRKCD, PSMD7, NR1H3, PRF1, HLA-A, MIR155, ITGB1, GAS5, TNFSF13, RIMS2, HLA-DRB1, IL19, ADARB1, PPP2CA, ZFP90, KIR2DL1, ARHGEF5, EDN1, DNMT3B, ZC3H12A,
MIR629, NMNAT2, KLK1, CORO1A, IL18R1, NOTCH4, SERPINC1, HLA-G, IL15, LAMC1, LDLR, LILRA3, NCAM1, EFNA2, SNCA, RNPC3, SOCS2, ELF1, MIR210, LINC01924, ETS1, LY6E, VWA7, IFIT1, IRAK1,
IL37, HAMP, CBL, KDR, FOXJ1, RC3H1, PTBP1, ERVW-1, IGHV3-7, NFKB1, PLA2G6, SLC3A2, PLG, CR1, ANXA2, ADAR, MIR873, PROM1, FCGR3A, KCNH4, TNFRSF8, SPPL3, PC, PDCD4, KIAA0319L,
ATF7IP, PEDS1, BDNF, TASL, CFHR4, IL2, CARD9, ATXN2L, CD40LG, FCGRT, CASP3, HNP1, SOD2, ARHGEF2, LPP, HLA-B, P2RY12, CD8B, APOA1, LINC01250, LAT, USP17L24, USP7, IFNGR1, RPL17,
HGF, PHLDB1, XKR6, TP53, IL23A, C1QB, HCG17, FCAR, PIK3CG, SLC5A11, PRRT2, XRCC6, CSNK2B, CYP2E1, HRAS, OR10A4, CDK5R1, GPSM3, DBA2, MMP11, CDR3, POU4F1, IRF5, GZMB, CGB3,
LTA, ITGB2, CYP21A1P, KRT1, SUMO4, RABEPK, AIRE, SS18L1, MSH5, TPI1, PSS, IRF3, MIR150, NUCLEOLIN, CD276, NBDY, SLAMF6, RABGAP1L, SNURF, PRKG1, PECAM1, PTPN22, TNS1, MTR, PLXNA3,
KIR2DS2, TYK2, TIMP1, PAX5, ARSF, TSPAN33, MMP7, TYRO3, DEF6, CD44, WG, DNER, HLA-DRB3, MAP4K1, RETN, TRIM38, ADA, PDLIM7, SNRPD1, TNFRSF13C, ZNF763, CXCR4, C2, ENG, GGTLC1,
HLA-DRB5, CRYGD, FABP9, TNFAIP3, CD24, IKBKE, MIR145, FUT2, TLR6, THBD, ATP6V1G2, SNRPB, MIR17HG, MIR223, IL6R, HRH4, IL4, PIK3CD, TAOK3, BTLA, CXCL8, BTF3P11, APRT, SOCS1, BCL2L11,
LURAP1L-AS1, MBD2, GGT2P, TRAF3IP2, NLRP3, ISG20, CDKN1B, NR3C1, TP53BP1, CD33, PTPRC, MAN2A1, HPGDS, IL7, IL23R, EZH2, IL4R, PPP1R18, GTF2I, ICOS, API5, C1R, MASP1, RO60, PBX2,
TTC34, STAT1, IL12B, IL12A-AS1, CSK, P2RY1, LYST, PRDM1, OR5V1, CXCL12, PSMB9, MT1A, C4B, MIR196A1, ROBO3, FCGR2B, ICAM1, RENBP, ITGAM, RASGRP3, COL11A2, NTRK1, REN, TBC1D9, IRF8,
GPR35, RAG2, NLRP1, PGBD1, MAGEB2, PROCR, CRP, SH2B2, FLRT2, SYNGR1, LANCL1, PSMB6, CYP1A1, ZNF569, TNPO3, SGSM3, PCNA, TNF, HCG15, UBASH3A, MS4A1, TNIP1, RELA, IFNL1, TCF7,
BTNL2, PLA2G1B, TAM, IL6, IL1B, TRPC6, TMEM39A, LILRB1, TNFRSF14, IFNGR2, PRKCB, KLK4, SSB, LEP, PTEN, HSPA1B, XRCC5, PTPN6, SCUBE1, IGF2, CYP3A5, HSPA1L, SLEB4, LY6G6C, AGFG1,
FYN, IFN1@, LAP, MIF, CDKN1A, PON1, MAPK1, DLL1, SAMHD1, OR2AG1, PBX1, MIR31, SNRPN, PTX3, AHI1, ELAVL1, AQP4, RAPGEF5, APCS, DNASE1L3, TG, CD163, PAPPA, NOS3, NT5C3A,
TNFSF15, SIGIRR, HNRNPC, NGF, CD84, ZNF112, ABHD6, ITGB3, ICAM3, CD244, MPIG6B, AICDA, CRYGEP, LILRB2, CFH, FCGR2A, PRKDC, PLA2G2A, YY1, GDE1, DNTT, TNFRSF1B, S100B, ZSCAN26, SCO1,
VKORC1, PARP1, CYBB, L1CAM, TNXB, MIR196A2, RBM45, KDM6B, ITGAX, PRKCQ, CD22, NAA25, ZNF629, NAT1, EARS2, KIR2DL5B, USP17L9P, SLC2A3, BCHE, MIR19B1, NFKBIL1, BMS1, SYT1, CD2, PRL,
VCAM1, HP, ABCC2, MYD88, SERPINE1, NAT2, CD69, LAIR2, TICAM1, IL10, PLD2, WHR1, IL21-AS1, MTA2, SLAMF1, EGFR, HOTAIR, MIR3148, CCR7, ATG5, GSTK1, GRM3, FCN2, RAB4A, KIDINS220,
RSPH6A, NUP98, TNFRSF25, ZNF253, CD8A, DNASE1, EGR2, KIR2DS1, HIP1, BANK1, ENO1, LOC102723407, TSC22D3, ITPA, B2M, IGHG3, CCL14, CARINH, IL2RA, GRB2, MBL2, CD74, RECK, SP1, TGFB1,
PIK3CA, GAL, CYP2C19, CEBPB, JUND, CD274, DEFA3, OSMR, SEPTIN2, HLA-DPB1, SIGLEC14, IRF9, IFNAR2, SGK1, ADGRL2, ACACA, TRAF6, LSM2, ALOX5AP, GPR19, C20orf181, IL9, CREBBP, ADM, FPR1,
LCK, PRH2, STAT3, ICAM4, NR0B2, GSTM1, ATG16L1, SLC12A1, NCKIPSD, B3GNT2, MIR23B, LBR, ELANE, JAK1, CREBL2, LRRK2, SCGB1A1, TREML4, UBE2V1, EBNA1BP2, IKZF1, TSBP1, CDA, LYN, LILRA2,
NDUFS4, FLI1, APOM, ETS2, CSF2, RNF5, GPI, HLA-DMA, EEF1A2, NIN, TLR8, NCR2, S100A8, TNFRSF13B, HLA-DRB4, PLSCR1, IFI16, GTF2IRD1, SMAD3, SELE, DDX6, BRD4, DRAM1, SUV39H1, MED14,
PKLR, FAP, VDR, PIK3CB, TIMD4, CD180, CCL5, VPREB1, IL18, ARHGAP4, IL17A, BAG6, CXCL13, STAT2, FOXO4, IRF7, DECR1, DDX46, BLK, ABCB1, LOC105369230, EP300, C1QA, YWHAB, KLRB1,
CD40, GRN, CGAS, MIR30A, FOXP3, FAS, LMNA, EHMT2, OAZ1, CBLIF, DEFA1, HNRNPD, CDKN1C, IRF1, ANXA3, AVEN, LAIR1, ARMH1, CETP, PDE3B, ERAP2, MECP2, LYZ, LY9, IGAN1,
TAP2, USP17L27, CREB1, ALB, SMN1, CD226, EDNRA, HLX, TLR2, XRCC1, LTK, IL10RA, STAT4, TLR9, TIMELESS, MIR326, GORASP1, ISG15, CD34, ANKS1A, IL12A, CCL3L1, SELP, IL16, ACKR3,
IL12RB1, ZMIZ1, NCF1, ANKRD55, MBP, EIF4E, AGT, AIM2, TNFRSF10B, FOXO3, MPO

Set: Lupus Erythematosus, Systemic
